# multicellular organism growth

Organism: Homo sapiens
Source: Gene Ontology annotations
Aspect: biological process
Evidence codes: IEA electronic annotation; IMP mutant phenotype; ISS sequence or structural similarity

The increase in size or mass of an entire multicellular organism, as opposed to cell growth.

Genes annotated directly (3):
- GHRH (growth hormone releasing hormone): involved in, IMP PMID:8421089
- STIL (STIL centriolar assembly protein): involved in, ISS
- WDR11 (WD repeat domain 11): involved in, ISS

Genes annotated directly: involved in, IEA (8):
- RASAL2 (RAS protein activator like 2)
- PRICKLE1 (prickle planar cell polarity protein 1)
- GUCA2B (guanylate cyclase activator 2B)
- COL3A1 (collagen type III alpha 1 chain)
- PLEC (plectin)
- BLOC1S6 (biogenesis of lysosomal organelles complex 1 subunit 6)
- NPR2 (natriuretic peptide receptor 2)
- EP300 (EP300 lysine acetyltransferase)

Identifier: GO:0035264
Parent terms: is a multicellular organismal process; is a developmental growth
